# abnormal awl hair morphology

Organism: Mus musculus
Source: Mouse Genome Informatics, Mammalian Phenotype annotations of single-gene genotypes

any structural anomaly of truncal hairs that are straight, but are shorter than guard hairs, and contain two or more air cells in the medulla

Genes whose perturbation gives this phenotype (13):
- us (urogenital syndrome): us/us PMID:7906966
- Corin (corin, serine peptidase): Corin<tm1Bamo>/Corin<tm1Bamo> PMID:18057101
- Fgf20 (fibroblast growth factor 20): Fgf20<tm1.1Dor>/Fgf20<tm1.1Dor> PMID:23431057
- gs (glabrous): gs/gs
- Edar (ectodysplasin-A receptor): Edar<dl>/Edar<dl> PMID:892445; Edar<dl-J>/Edar<dl-J> PMID:892445; Edar<tm1.1Bamo>/Edar<tm1.1Bamo> PMID:23415220
- Acer1 (alkaline ceramidase 1): Acer1<tm1a(EUCOMM)Wtsi>/Acer1<tm1a(EUCOMM)Wtsi> PMID:27126290
- Sox18 (SRY (sex determining region Y)-box 18): Sox18<Ra-Op>/Sox18<+>
- Sox2 (SRY (sex determining region Y)-box 2): Sox2<ysb>/Sox2<ysb> PMID:12036291; Sox2<lcc>/Sox2<lcc> PMID:12036291; Sox2<lcc>/Sox2<+> PMID:12036291
- Pkp3 (plakophilin 3): Pkp3<tm1.1Fvr>/Pkp3<tm1.1Fvr> PMID:18079750
- Cdkn1a (cyclin dependent kinase inhibitor 1A): Cdkn1a<tm1Led>/Cdkn1a<tm1Led> PMID:17848507; Cdkn1a<tm1Led>/Cdkn1a<+> PMID:17848507
- Brca1 (breast cancer 1, early onset): Brca1<tm3Cxd>/Brca1<tm3Cxd> PMID:15485917
- Ovol1 (ovo like zinc finger 1): Ovol1<tm1Efu>/Ovol1<tm1Efu> PMID:9808631
- Atp7a (ATPase, copper transporting, alpha polypeptide): Atp7a<Mo-ms>/Y

Further genes annotated to more specific terms (2):
- Cux1 (cut-like homeobox 1)
- Ets2 (Ets proto-oncogene 2, transcription factor)

Identifier: MP:0000400
Parent terms: is a abnormal coat/ hair morphology
Child terms with annotated genes: increased curvature of awl hairs (1); absent awl hair (1)
